Organism: Caenorhabditis elegans
Source: Alliance of Genome Resources disease annotations
Evidence codes: IEA electronic annotation

Associated genes (1):
- stim-1 (Stromal interaction molecule 1): implicated via orthology, IEA based on STIM1 (Hsa)

Disease: immunodeficiency 10
A T cell and NK cell immunodeficiency characterized by onset in childhood of recurrent infections due to defective T- and NK-cell function that has material basis in homozygous mutation in the STIM1 gene on chromosome 11p15.4.
Identifier: DOID:0111970
Synonyms: CID due to STIM1 deficiency; combined immunodeficiency due to STIM1 deficiency; IMD10; Immune Dysfunction with T-Cell Inactivation due to Calcium Entry Defect 2; STIM1 deficiency
Parent terms: is a autosomal recessive disease; is a T cell and NK cell immunodeficiency; is a severe combined immunodeficiency
